Disease: autosomal hemophilia A
Species: Homo sapiens
Database: Alliance of Genome Resources disease annotations
Description: A hemophilia characterized by autosomal inheritance of a Factor VIII deficiency.
Identifier: DOID:0111823
Synonyms: autosomal factor VIII deficiency
Parent terms: is a autosomal genetic disease; is a hemophilia; is a factor VIII deficiency
Evidence codes: IAGP association of genotype and phenotype; IDA direct assay; IEA electronic annotation

Associated genes (2):
- F8 (coagulation factor VIII): implicated, IDA PMID:31899798 | implicated via orthology, IEA based on F8 (Rno)
- IFNL4 (interferon lambda 4 (gene/pseudogene)): implicated, IAGP PMID:27904617
